CHD-type complex
Homo sapiens, Enrichr library Jensen COMPARTMENTS

Set type: proteins located in a subcellular compartment
Resource: http://compartments.jensenlab.org/

Genes (12):
- CHD3 (chromodomain helicase DNA binding protein 3)
- CHD4 (chromodomain helicase DNA binding protein 4)
- CHD5 (chromodomain helicase DNA binding protein 5)
- CSNK2A1 (casein kinase 2 alpha 1)
- GATAD2A (GATA zinc finger domain containing 2A)
- HDAC1 (histone deacetylase 1)
- HDAC2 (histone deacetylase 2)
- MBD3 (methyl-CpG binding domain protein 3)
- MTA2 (metastasis associated 1 family member 2)
- RBBP4 (RB binding protein 4, chromatin remodeling factor)
- RBBP7 (RB binding protein 7, chromatin remodeling factor)
- SALL2 (spalt like transcription factor 2)
